# PMC5364060-NIHMS808256-supplement-supp table1.xlsx-EG1 Pathways Down - Genes-KRAS Signaling

Organism: Homo sapiens
Source: Enrichr library Rummagene signatures
Set type: gene sets mined from supplementary tables of open-access papers
Resource: https://rummagene.com/

Labelled down (82):
- ADRA2C (adrenoceptor alpha 2C)
- BARD1 (BRCA1 associated RING domain 1)
- BTG2 (BTG anti-proliferation factor 2)
- CAMK1D (calcium/calmodulin dependent protein kinase ID)
- CAPN9 (calpain 9)
- CCR8 (C-C motif chemokine receptor 8)
- CD80 (CD80 molecule)
- CHRNG (cholinergic receptor nicotinic gamma subunit)
- CHST2 (carbohydrate sulfotransferase 2)
- CKM (creatine kinase, M-type)
- CLDN16 (claudin 16)
- CNTFR (ciliary neurotrophic factor receptor)
- COL2A1 (collagen type II alpha 1 chain)
- COPZ2 (coat protein complex I subunit zeta 2)
- CPEB3 (cytoplasmic polyadenylation element binding protein 3)
- EDN1 (endothelin 1)
- EDN2 (endothelin 2)
- ENTPD7 (ectonucleoside triphosphate diphosphohydrolase 7)
- FGFR3 (fibroblast growth factor receptor 3)
- FSHB (follicle stimulating hormone subunit beta)
- GDNF (glial cell derived neurotrophic factor)
- GPR3 (G protein-coupled receptor 3)
- GRID2 (glutamate ionotropic receptor delta type subunit 2)
- GTF3C5 (general transcription factor IIIC subunit 5)
- HSD11B2 (hydroxysteroid 11-beta dehydrogenase 2)
- HTR1B (5-hydroxytryptamine receptor 1B)
- HTR1D (5-hydroxytryptamine receptor 1D)
- IDUA (alpha-L-iduronidase)
- IFNG (interferon gamma)
- ITGB1BP2 (integrin subunit beta 1 binding protein 2)
- ITIH3 (inter-alpha-trypsin inhibitor heavy chain 3)
- KCND1 (potassium voltage-gated channel subfamily D member 1)
- KCNN1 (potassium calcium-activated channel subfamily N member 1)
- KCNQ2 (potassium voltage-gated channel subfamily Q member 2)
- KLHDC8A (kelch domain containing 8A)
- KLK7 (kallikrein related peptidase 7)
- KLK8 (kallikrein related peptidase 8)
- KRT13 (keratin 13)
- KRT5 (keratin 5)
- LGALS7 (galectin 7)
- LGALS7B (galectin 7B)
- LYPD3 (LY6/PLAUR domain containing 3)
- MSH5 (mutS homolog 5)
- MYOT (myotilin)
- NPHS1 (NPHS1 adhesion molecule, nephrin)
- NRIP2 (nuclear receptor interacting protein 2)
- NTF3 (neurotrophin 3)
- NUDT10 (nudix hydrolase 10)
- NUDT11 (nudix hydrolase 11)
- P2RY4 (pyrimidinergic receptor P2Y4)
- PCDHB1 (protocadherin beta 1)
- PDCD1 (programmed cell death 1)
- PDE6B (phosphodiesterase 6B)
- PNMT (phenylethanolamine N-methyltransferase)
- PROP1 (PROP paired-like homeobox 1)
- PTPRJ (protein tyrosine phosphatase receptor type J)
- RGS11 (regulator of G protein signaling 11)
- RSAD2 (radical S-adenosyl methionine domain containing 2)
- RYR1 (ryanodine receptor 1)
- SCGB1A1 (secretoglobin family 1A member 1)
- SERPINB2 (serpin family B member 2)
- SHOX2 (SHOX homeobox 2)
- SIDT1 (SID1 transmembrane family member 1)
- SKIL (SKI like proto-oncogene)
- SLC12A3 (solute carrier family 12 member 3)
- SLC29A3 (solute carrier family 29 member 3)
- SLC38A3 (solute carrier family 38 member 3)
- SLC5A5 (solute carrier family 5 member 5)
- SMPX (small muscle protein X-linked)
- SNCB (synuclein beta)
- SOX10 (SRY-box transcription factor 10)
- SPTBN2 (spectrin beta, non-erythrocytic 2)
- SSTR4 (somatostatin receptor 4)
- SYNPO (synaptopodin)
- TCL1A (TCL1 family AKT coactivator A)
- TGFB2 (transforming growth factor beta 2)
- TGM1 (transglutaminase 1)
- TNNI3 (troponin I3, cardiac type)
- UPK3B (uroplakin 3B)
- WNT16 (Wnt family member 16)
- YPEL1 (yippee like 1)
- ZBTB16 (zinc finger and BTB domain containing 16)

Study: PMC5364060
